# AURKB (aurora kinase B)

Organism: Homo sapiens
Source: KEA3, PhosphoSitePlus 2021 library
Content: substrates from PhosphoSitePlus

Substrates (109):
NPM1, UTP3, DDX3X, VIM, RBM14, LMO7, MYL12B, DIAPH2, H2BC20P, H2BC21, KIF4A, KIF23, GBF1, COBLL1, NUMA1, ARHGAP23, CDCA8, ATXN10, NUDC, NINL, H2BC5, RBMX, MISP, KNL1, PLK1,
ZWINT, MYBBP1A, RBM3, NDC80, RBMXL1, PARD3, H2BC9, CENPA, H2BC3, HSP90AB1, TP53, PLEKHG6, MIS18A, SEPTIN1, RB1, ZFYVE19, H3C1, ATM, SHCBP1, KIF2C, MPHOSPH10, CHMP4C, SUPT16H, NSUN2, RASSF1,
BIRC5, H2BC12, CKAP2, YY1, RPRD1B, CBX5, MCL1, KRT8, H3-3A, DDA1, H2BC14, DEK, RPL21, RIF1, H2BC15, PRKDC, RPL8, SH2D4A, PRRC2C, RPS10, PPHLN1, MKI67, HASPIN, INCENP, DDX52,
RSL1D1, HMGN5, NELFE, CDCA5, ARHGAP21, SSU72, DDX3Y, RUNX3, TP53BP1, HMGN2, MAPRE3, CDT1, NAGK, AURKB, HDAC5, GFAP, KIF20A, H2BC18, RACGAP1, CDCA2, NUSAP1, SSH3, AHNAK, PKM, H2BC17,
DES, CCDC86, WWC1, H2BC19P, H2BC11, PLEC, H2BC4, DSN1, CAVIN1
